# GO0030018 z disc

Organism: Homo sapiens
Source: miEAA, miRWalk GO mature

microRNAs (58):
hsa-miR-183-5p, hsa-miR-377-3p, hsa-miR-149-5p, hsa-miR-138-5p, hsa-miR-30a-5p, hsa-let-7b-5p, hsa-miR-25-3p, hsa-miR-124-3p, hsa-miR-221-3p, hsa-miR-19b-3p, hsa-miR-122-5p, hsa-miR-128-3p, hsa-miR-1-3p, hsa-miR-215-5p, hsa-miR-331-3p, hsa-miR-26b-5p, hsa-miR-744-5p, hsa-miR-200a-3p, hsa-miR-30c-5p, hsa-miR-133a-3p, hsa-miR-193b-3p, hsa-miR-218-5p, hsa-miR-196a-5p, hsa-miR-92b-3p, hsa-miR-335-5p,
hsa-miR-484, hsa-miR-361-3p, hsa-miR-155-5p, hsa-miR-214-3p, hsa-miR-877-3p, hsa-miR-615-3p, hsa-let-7d-5p, hsa-miR-562, hsa-miR-1226-3p, hsa-miR-125b-5p, hsa-miR-7-5p, hsa-miR-615-5p, hsa-miR-99a-5p, hsa-miR-192-5p, hsa-let-7c-5p, hsa-miR-100-5p, hsa-miR-32-5p, hsa-miR-16-5p, hsa-miR-93-3p, hsa-miR-17-5p, hsa-miR-423-5p, hsa-miR-148b-3p, hsa-miR-532-3p, hsa-miR-106b-5p, hsa-miR-92a-3p,
hsa-miR-454-3p, hsa-miR-21-5p, hsa-miR-9-5p, hsa-miR-34a-5p, hsa-miR-20a-5p, hsa-let-7b, hsa-miR-320a-3p, hsa-miR-26a-5p
